ZNG1E (Homo sapiens): relations recorded in curated interaction databases

ZNG1E interacts with APEX1 (BioGRID) [PMID 28986522]; CFTR (IntAct) [PMID 26618866]; CLEC16A (BioGRID) [PMID 36538041]; ELK1 (IntAct/BioGRID) [PMID 31980649]; TRIM67 (BioGRID) [PMID 36215168]; UBE2E1 (BioGRID/HPRD) [PMID 16169070]; ZMYND19 (IntAct/BioGRID) [PMID 32296183].